Organism: Danio rerio
Source: Alliance of Genome Resources curated wild-type expression
Aspect: zebrafish anatomy

Genes expressed here (50):
- brd8b (bromodomain containing 8b): (Segmentation:20-25 somites, RNA in situ); (Segmentation:26+ somites, RNA in situ); 5 more
- buc (bucky ball): (Hatching:Long-pec, immunohistochemistry) PMID:26143227; (Segmentation:10-13 somites, immunohistochemistry) PMID:26143227
- ca15b (carbonic anhydrase 15b): (Pharyngula:Prim-5, RNA in situ); (Gastrula:Germ-ring, RNA in situ); 12 more
- ccna2 (cyclin A2): (Segmentation:5-9 somites, RNA in situ); (Segmentation:1-4 somites, RNA in situ); 1 more
- cdc42 (cell division cycle 42): (Pharyngula:Prim-5, RT-PCR) PMID:31742346
- cdc42se1 (CDC42 small effector 1): (Pharyngula:Prim-5, RT-PCR) PMID:31742346
- cdh4 (cadherin 4, type 1, R-cadherin (retinal)): (Pharyngula:Prim-15, RNA-seq) PMID:41582673; (Segmentation:10-13 somites, RNA-seq) PMID:41582673; 1 more
- cpeb1b (cytoplasmic polyadenylation element binding protein 1b): (Segmentation:20-25 somites, RNA in situ); (Segmentation:26+ somites, RNA in situ); 6 more
- cxcl12a (C-X-C motif chemokine ligand 12a): (Pharyngula:Prim-5, RNA in situ) PMID:25124741; (Segmentation:10-13 somites, RNA in situ) PMID:25124741
- cxcr4b (C-X-C motif chemokine receptor 4b): (Pharyngula:Prim-5, RNA in situ) PMID:25124741
- cyp51a1 (cytochrome P450 family 51 subfamily A member 1): (Pharyngula:Prim-25, RNA in situ) PMID:15827125
- ddx4 (DEAD-box helicase 4): (Blastula:Sphere, RNA in situ) PMID:27125179; (Blastula:Sphere, RNA in situ) PMID:31758175; 103 more
- dnd1 (DND microRNA-mediated repression inhibitor 1): (Segmentation:1-4 somites, RNA in situ) PMID:18507824; (Segmentation:1-4 somites, RNA in situ); 20 more
- elavl2 (ELAV like RNA binding protein 2): (Pharyngula:Prim-15, RNA in situ); (Pharyngula:Prim-25, RNA in situ); 7 more
- gra (granulito): (Gastrula:Shield, RNA in situ) PMID:18507824; (Segmentation:5-9 somites, RNA in situ) PMID:18507824; 1 more
- h1m (linker histone H1M): (Gastrula:50%-epiboly, RNA in situ); (Gastrula:90%-epiboly, RNA in situ); 10 more
- henmt1 (HEN methyltransferase 1): (Larval:Days 21-29, RNA in situ) PMID:20859253
- ifitm1 (interferon induced transmembrane protein 1): (Gastrula:75%-epiboly, RNA in situ) PMID:25613417
- ifitm5 (interferon induced transmembrane protein 5): (Pharyngula:Prim-5, RNA in situ) PMID:25613417; (Segmentation:10-13 somites, RNA in situ) PMID:25613417; 1 more
- igf1ra (insulin like growth factor 1a receptor): (Pharyngula:Prim-5, RNA in situ) PMID:17362906
- igf1rb (insulin like growth factor 1b receptor): (Pharyngula:Prim-5, RNA in situ) PMID:17362906
- irx1a (iroquois homeobox 1a): (Adult, RNA in situ) PMID:31450023
- irx1b (iroquois homeobox 1b): (Adult, RNA in situ) PMID:31450023
- kbtbd8 (kelch repeat and BTB domain containing 8): (Segmentation:1-4 somites, RNA in situ); (Pharyngula:Prim-5, RNA in situ); 9 more
- map3k4 (mitogen-activated protein kinase kinase kinase 4): (Segmentation:1-4 somites, RNA in situ); (Segmentation:5-9 somites, RNA in situ); 1 more
- mir202 (microRNA 202): (Pharyngula:Prim-5, RNA in situ) PMID:28765643
- mylk5 (myosin, light chain kinase 5): (Pharyngula:Prim-5, RNA-seq) PMID:41582673; (Segmentation:10-13 somites, RNA-seq) PMID:41582673; 1 more
- nanog (nanog homeobox): (Blastula:30%-epiboly, RNA in situ) PMID:27125179; (Blastula:30%-epiboly, immunohistochemistry) PMID:27125179
- nanos1 (nanos homolog 1): (Gastrula:50%-epiboly, RNA in situ) PMID:25049415; (Blastula:30%-epiboly, RNA in situ) PMID:25049415; 2 more
- nanos3 (nanos homolog 3): (Gastrula:75%-epiboly, RNA in situ); (Gastrula:Shield, RNA in situ) PMID:26253407; 45 more
- notch1a (notch receptor 1a): (Pharyngula:Prim-15, RNA-seq) PMID:41582673; (Segmentation:10-13 somites, RNA-seq) PMID:41582673; 1 more
- org (oogenesis-related gene): (Pharyngula:Prim-5, RNA in situ) PMID:18817964; (Segmentation:1-4 somites, RNA in situ) PMID:18817964
- piwil1 (piwi-like RNA-mediated gene silencing 1): (Pharyngula:Prim-5, immunohistochemistry) PMID:17418787; (Hatching:Long-pec, RNA in situ) PMID:14516689; 2 more
- piwil2 (piwi-like RNA-mediated gene silencing 2): (Larval:Days 21-29, immunohistochemistry) PMID:21743441; (Larval:Day 5, immunohistochemistry) PMID:21743441; 7 more
- prdm1b (PR domain containing 1b, with ZNF domain): (Segmentation:10-13 somites, RNA-seq) PMID:41582673; (Pharyngula:Prim-15, RNA-seq) PMID:41582673; 1 more
- rgs14a (regulator of G protein signaling 14a): (Gastrula:50%-epiboly, RNA in situ) PMID:25049415; (Blastula:30%-epiboly, RNA in situ) PMID:25049415
- rnf17 (ring finger protein 17): (Pharyngula:High-pec, RNA in situ) PMID:18507824; (Hatching:Pec-fin, RNA in situ) PMID:18507824; 7 more
- rock2b (rho-associated, coiled-coil containing protein kinase 2b): (Pharyngula:Prim-15, RNA-seq) PMID:41582673; (Pharyngula:Prim-5, RNA-seq) PMID:41582673; 1 more
- rspo1 (R-spondin 1): (Juvenile:Days 30-44, RNA in situ) PMID:20349143
- rtca (RNA 3'-terminal phosphate cyclase): (Pharyngula:Prim-5, RNA in situ); (Segmentation:26+ somites, RNA in situ); 1 more
- s100pbp (S100P binding protein): (Gastrula:Shield, RNA in situ) PMID:16129886; (Segmentation:1-4 somites, RNA in situ) PMID:16129886; 1 more
- slc16a3b (solute carrier family 16 member 3b): (Gastrula:50%-epiboly, RNA in situ); (Segmentation:5-9 somites, RNA in situ); 8 more
- smad1 (SMAD family member 1): (Gastrula:Shield, RNA-seq) PMID:41839895; (Gastrula:Germ-ring, RNA-seq) PMID:41839895; 16 more
- smad5 (SMAD family member 5): (Blastula:High, RNA-seq) PMID:41839895; (Pharyngula:Prim-5, RNA-seq) PMID:41839895; 16 more
- smad9 (SMAD family member 9): (Segmentation:20-25 somites, RNA-seq) PMID:41839895; (Segmentation:5-9 somites, RNA-seq) PMID:41839895; 16 more
- spsb4a (splA/ryanodine receptor domain and SOCS box containing 4a): (Larval:Protruding-mouth, RNA in situ) PMID:19184407; (Pharyngula:Prim-5, RNA in situ) PMID:19184407
- tapbp.1 (TAP binding protein (tapasin), tandem duplicate 1): (Segmentation:14-19 somites, RNA in situ); (Pharyngula:Prim-25, RNA in situ); 4 more
- tdrd1 (tudor domain containing 1): (Larval:Day 4, RNA in situ) PMID:18507824; (Larval:Day 5, immunohistochemistry) PMID:21743441; 6 more
- tdrd7a (tudor domain containing 7 a): (Pharyngula:Prim-25, RNA in situ); (Pharyngula:Prim-25, RNA in situ) PMID:18507824; 39 more
- zgc:103482 (zgc:103482): (Gastrula:Bud, RNA in situ); (Pharyngula:High-pec, RNA in situ); 15 more

Structure: primordial germ cell
A primordial germ cell is a diploid germ cell precursors that transiently exist in the embryo before they enter into close association with the somatic cells of the gonad and become irreversibly committed as germ cells.
Identifier: ZFA:0009288
Synonyms: PGC
Parent terms: is a germ line cell; is a motile cell; part of reproductive system
